Organism: Danio rerio
Source: FishEnrichr library GO Molecular Function 2018
Set type: genes annotated to a Gene Ontology molecular function

Genes (11):
aqp3a, aqp10a, slc38a3a, aqp8a.1, aqp7, aqp9a, aqp9b, aqp10b, slc38a3b, slc38a7, aqp3b

Gene list: amide transmembrane transporter activity (GO:0042887)
